Organism: Candida parapsilosis CDC317
Source: Gene Ontology annotations
Aspect: biological process
Evidence codes: IEA electronic annotation

Genes annotated directly: acts upstream of or within, IEA (12):
CPAR2_405120, CPAR2_800270, HAP31, SSN3, CPAR2_404840, CPAR2_404980, CPAR2_212030, SNF1, SKN7, CPAR2_107170, CDC5, CAP1

Further genes annotated to more specific terms (5):
CGA1 CPAR2_207040 CPAR2_402830 ESS1 TFG1

GO term: positive regulation of transcription by RNA polymerase II
Any process that activates or increases the frequency, rate or extent of transcription from an RNA polymerase II promoter.
Identifier: GO:0045944
Synonyms: activation of transcription from RNA polymerase II promoter; positive regulation of transcription from Pol II promoter; positive regulation of transcription from RNA polymerase II promoter; stimulation of transcription from RNA polymerase II promoter; up regulation of transcription from RNA polymerase II promoter; up-regulation of transcription from RNA polymerase II promoter
Parent terms: is a regulation of transcription by RNA polymerase II; is a positive regulation of DNA-templated transcription
Regulates: positively regulates transcription by RNA polymerase II
Child terms with annotated genes: carbon catabolite activation of transcription from RNA polymerase II promoter (1); positive regulation of transcription elongation by RNA polymerase II (2); positive regulation of transcription initiation by RNA polymerase II (3)
